Organism: Homo sapiens
Source: DisGeNET, all sources
Class: Neoplastic Process

Score 0.3 or more (4):
- YAP1 (Yes1 associated transcriptional regulator)
- KRAS (KRas proto-oncogene, GTPase)
- LRP6 (LDL receptor related protein 6)
- MIR873 (microRNA 873)

Score 0.1 to 0.3 (60):
- MRE11 (MRE11 double strand break repair nuclease)
- PARP1 (poly(ADP-ribose) polymerase 1)
- AKT1 (AKT serine/threonine kinase 1)
- AR (androgen receptor)
- AXL (AXL receptor tyrosine kinase)
- BCL2 (BCL2 apoptosis regulator)
- BRCA1 (BRCA1 DNA repair associated)
- BRCA2 (BRCA2 DNA repair associated)
- CD44 (CD44 molecule (IN blood group))
- CDK4 (cyclin dependent kinase 4)
- CHEK1 (checkpoint kinase 1)
- COL11A2 (collagen type XI alpha 2 chain)
- CTNNB1 (catenin beta 1)
- EGF (epidermal growth factor)
- EGFR (epidermal growth factor receptor)
- EPHB2 (EPH receptor B2)
- ERBB2 (erb-b2 receptor tyrosine kinase 2)
- ESR1 (estrogen receptor 1)
- ESR2 (estrogen receptor 2)
- EZH2 (enhancer of zeste 2 polycomb repressive complex 2 subunit)
- FOXM1 (forkhead box M1)
- MTOR (mechanistic target of rapamycin kinase)
- HIF1A (hypoxia inducible factor 1 subunit alpha)
- HSP90AA1 (heat shock protein 90 alpha family class A member 1)
- IGF1 (insulin like growth factor 1)
- IL6 (interleukin 6)
- CXCL8 (C-X-C motif chemokine ligand 8)
- MCL1 (MCL1 apoptosis regulator, BCL2 family member)
- MET (MET proto-oncogene, receptor tyrosine kinase)
- MMP9 (matrix metallopeptidase 9)
- MUC1 (mucin 1, cell surface associated)
- MYC (MYC proto-oncogene, bHLH transcription factor)
- NOTCH1 (notch receptor 1)
- PDCD1 (programmed cell death 1)
- PGR (progesterone receptor)
- ABCB1 (ATP binding cassette subfamily B member 1)
- PIK3CA (phosphatidylinositol-4,5-bisphosphate 3-kinase catalytic subunit alpha)
- PIK3CB (phosphatidylinositol-4,5-bisphosphate 3-kinase catalytic subunit beta)
- PIK3CD (phosphatidylinositol-4,5-bisphosphate 3-kinase catalytic subunit delta)
- PIK3CG (phosphatidylinositol-4,5-bisphosphate 3-kinase catalytic subunit gamma)
- MAPK1 (mitogen-activated protein kinase 1)
- MAPK3 (mitogen-activated protein kinase 3)
- MAP2K7 (mitogen-activated protein kinase kinase 7)
- PTEN (phosphatase and tensin homolog)
- RAD51 (RAD51 recombinase)
- STAT3 (signal transducer and activator of transcription 3)
- ZEB1 (zinc finger E-box binding homeobox 1)
- TGFB1 (transforming growth factor beta 1)
- TNF (tumor necrosis factor)
- TP53 (tumor protein p53)
- TTK (TTK protein kinase)
- VEGFA (vascular endothelial growth factor A)
- VIM (vimentin)
- CXCR4 (C-X-C motif chemokine receptor 4)
- TNFSF10 (TNF superfamily member 10)
- CD274 (CD274 molecule)
- ANKLE1 (ankyrin repeat and LEM domain containing 1)
- MIR21 (microRNA 21)
- MIR34A (microRNA 34a)
- CD24 (CD24 molecule)

Score below 0.1, mostly text-mined (1610):
CA9, CDH1, DNMT1, GPER1, NR3C1, PDGFRB, FOSL1, HDAC9, DNER, LINC01139, MIR200C, GATA3, IGF1R, KDR, KRT5, MDM2, PLK1, BECN1, ACTB, CCND1, KLF5, PTK2B, FOXC1, GLS, HMGA1,
FOXA1, HMGA2, PROM1, MIR145, MIR146A, MIR17, ALDH1A1, CASP3, CCK, CTLA4, EIF4E, ESRRA, FASN, FOXO3, IGF2, JAK2, NOS2, YBX1, PRKCA, MAPK8, RAC1, CCL5, SLC9A1, SOX2, SOX10,
TWIST1, ZEB2, MSLN, CHEK2, SIRT1, EEF2K, IMP3, MTDH, MIR205, MIR206, AHR, ANXA1, APEX1, CDK1, CDKN2A, ETS1, FOXF2, FN1, FOLR1, GHRH, GLI1, H2AX, HSPA5, ICAM1, IFI27,
LDHA, EPCAM, MMP14, NEU1, NOTCH4, PRKAA1, PRKAA2, PRKAB1, PSMD9, RPS6KA1, STAT1, WEE1, FZD7, TNFRSF10B, SPHK1, MBD2, NEURL1, AKT3, ZNRD2, DCTN6, BRD4, SMUG1, TMED7, WWOX, CIP2A,
CDCP1, WNT3A, TICAM2, MIR155, MIR182, MIR200B, MIR221, TMED7-TICAM2, H3P23, AGER, ALDH1A3, ANXA2, ATR, CDK2, CSPG4, ERBB3, ERCC1, FGFR1, FOLR2, IDUA, IGFBP3, LEP, LEPR, SMAD3, NFIB,
NOTCH3, SERPINE1, PRKN, PIM1, POLD1, MAP2K1, PTGS2, PTPN11, PTPN12, PTPRF, RPE65, RPS6KA3, RPS27, SLC16A1, AURKA, TFRC, TP53BP1, UVRAG, TP63, BAG3, MELK, NES, CKAP4, SIN3A, SETD2,
FOXP3, BCL11A, DANCR, GAS5, NANOG, MPEG1, MALAT1, MIR10B, MIR200A, MIR210, MIR93, HOTAIR, ALB, ANXA3, APRT, ARR3, ATF4, ATM, BARD1, BDNF, BSG, DDR1, CASR, CAV1, CD47,
CDK7, CDKN1B, CEBPB, CLK2, CCR7, CLDN3, CREBBP, CRK, MAPK14, CTSD, CTSS, CXADR, DUSP4, ELAVL2, ELK1, ESRRB, F3, FABP5, FGF2, FGFR2, FOXC2, GRB7, GRM1, GSTP1, MSH6,
IFNB1, IL1B, IL15, ITGA6, ISL1, ITGA5, ITGB1, KIT, KIF22, LMNA, TACSTD2, SMAD2, MDM4, MFAP1, MGMT, NFKB1, NOS1, NOTCH2, NT5E, ROR1, PAEP, PIP, PKM, PRKAR1A, PTPN6,
RELA, RPS6KB1, SDCBP, SRSF3, SKP2, SLC2A1, FSCN1, SOAT1, SOX4, SPG7, SSAV1, SYT1, TBX1, TDO2, TP73, EZR, WNT10B, XRCC1, MZF1, AIMP2, NR0B2, SOCS1, RIPK1, HDAC3, SQSTM1,
CLDN1, TRIP10, CD163, GRAP2, ABCG2, NR1I3, TRIM13, CIB1, AHSA1, KDM5B, PTP4A3, PSIP1, WWC1, PRKD3, RNF19A, POLDIP2, PTPN22, PELP1, OBP2A, HDAC8, GORASP1, WNK1, MUL1, PALB2, ARHGAP24,
KISS1R, CBLL2, MIR195, MIR214, MIR29B1, MIR135B, CXADRP1, LINC01638, H3P10, ABL1, ADAM8, ADAM10, JAG1, ANXA5, ANXA6, BIRC2, BIRC3, XIAP, BIRC5, BAD, BAX, BCL2A1, BMI1, C1QBP, CAPN1,
CASP8, CASP9, RUNX2, CCNB1, CCNE1, CDC25C, CDH2, CDH13, CDK9, CHD4, CLU, CMA1, CCR5, CTSB, CTSL, CUX1, NQO1, DOCK1, HBEGF, E2F1, LPAR1, EGR1, EPHA2, EIF4A2, EIF4B,
EIF4EBP1, EP300, EPAS1, ERBB4, ERCC2, ETV1, F2RL1, FABP4, ACSL4, FKBP4, FOLH1, GHRHR, GNRH1, CXCL1, GSK3B, GTF2H1, HGF, NR4A1, HP, HES1, ID4, IFNG, CCN1, IL2, IL6ST,
IDO1, IRF1, ITGB4, ITK, JAK1, KISS1, KRT17, LAG3, LCN2, LIMK1, LRP5, TM4SF1, SMAD7, MKI67, MMP7, MMP17, MSH2, MYB, NUCLEOLIN, NEDD9, NEK2, NFE2L2, GNE, NPM1, NRF1,
NTRK1, NTS, OGG1, TNFRSF11B, OSM, PDGFRA, SERPINA1, PLAUR, PMAIP1, PML, POLR2A, POU5F1, PPARA, PPARG, PTPA, PRKCB, PRKD1, MAPK9, PRL, PTK2, PTK6, PTPRC, PVR, PVT1, RAB6A,
MOK, OPN1LW, REST, RET, BRD2, ROS1, RPS6KA2, S100A4, CCL2, SDC1, CXCL12, SFRP1, SFRP2, SLC1A5, SLC22A3, SNAI2, SMARCA4, SMN1, SMN2, SNAI1, SRC, SYK, TAC1, ADAM17, MAP3K7,
TAFAZZIN, TEAD1, TGFA, TIMP1, TLE3, TNNT1, TPH1, TUFT1, TXN, TYMS, UQCRFS1, VDAC1, WNT1, WNT5A, WT1, XRCC2, XRCC3, XRCC4, BTG2, FZD5, TFPI2, ADAM12, TAM, SMC1A, ARID1A,
AXIN2, CDC7, FZD1, CUL1, MKNK1, PEA15, HYAL2, RIPK2, INPP4B, NRP2, NRP1, NR1I2, SOCS3, SPAG9, USP2, SLC16A4, SLC16A3, NHERF1, RASAL2, ATG5, IKBKE, KIF14, FGFBP1, HDAC6, EDIL3,
LRPPRC, NOD1, MERTK, ATG7, PROCR, OLFM4, SPAG5, KHDRBS1, WASF3, HCP5, SMR3B, RALBP1, RASSF1, CILK1, TPX2, KDM1A, SIK2, TARDBP, WBP2, LPAR3, NUP62, SLC7A11, PRDX5, NOC2L, PHGDH,
PDCD4, MCAT, SGSM3, MCTS1, TBK1, ERO1A, LINC00328, DCTN4, NUSAP1, TNFRSF12A, WT1-AS, TRPV2, ISYNA1, GTSE1, CDK12, TLR9, FANCI, ZNF654, FBXW7, DEPDC1, PAG1, CHPT1, ACKR3, PCBP4, ARRDC3,
ANKRD36B, GATM, BHLHE41, DHDDS, TET1, NECTIN4, MAP1LC3B, ITCH, ANTXR1, MAP1LC3A, KDM2B, AFAP1-AS1, ORAI1, CREB3L1, MTG1, SCGB3A1, EGLN2, PRRT2, CYTOR, CPEB2, C16orf82, FAM171A1, RICTOR, LINC01194, MIR126,
MIR130A, MIR137, MIR143, MIR148A, MIR197, MIR203A, MIR204, MIR211, MIR27A, MIR27B, MIR301A, MIR30A, MIR31, MIR33A, MIR34B, MIR34C, MIR96, MIR335, MIR340, MIR342, MIR4435-2HG, MIR497, MIR498, HYCC1, MIR455,
POU5F1P3, POU5F1P4, MIR613, MIR638, MIR454, MIR940, MIR1296, MIR1299, MIR4319, MIR4458, CDR1-AS, SOX2-SRR2, ABCA1, ACACA, ACVR1, ACVR1B, ADAR, ADORA2B, ADRA1A, ADRA2B, ADRB2, GRK3, ADSL, AKT2, ALCAM,
ALX3, AMPD1, ANGPT2, APC, APP, FASLG, AQP3, AQP4, AQP5, ARF1, ARF6, RHOA, ARHGAP1, BMAL1, ARRB1, ARSA, AZGP1, BAK1, BCAT1, BCL2L1, BCL3, BCL6, BCYRN1, CFB, BID,
BNIP3, BNIP3L, BRS3, TSPO, VPS51, CAD, CALML3, CALR, CANX, CAT, RUNX1, CCND2, CCNG1, CCNG2, CD5L, CD8A, MS4A1, CD68, CD69, CDK11B, CDC20, CDC25B, CDC27, CDC42, CDH11,
CDK6, CDK8, CDKN1C, CDKN2B, CEACAM5, CENPA, CFL1, CHGB, CHI3L1, CHRNA4, CHUK, CLK1, CLTA, CNR2, COL4A2, COL9A1, COL9A2, COL9A3, COMP, COMT, CP, CLDN7, CRABP1, CRMP1, CRYAB,
CRYZ, CTAG1B, CTNND1, CYBB, CYLD, CYP2C19, CYP19A1, CYP24A1, DAP, DAXX, DBP, DCN, DDB2, GADD45A, DDX5, TIMM8A, DHCR24, DHODH, SARDH, DMRT1, DNM2, DNMT3A, DOK1, DPYD, DPYSL3,
ATN1, DSC1, DUSP1, DUSP6, DVL1, E2F2, E2F6, TYMP, ECT2, EDN1, EDNRA, EEF1A2, EFNA4, EIF4G1, ELK3, EPHA1, EPHA3, EPHB6, EPO, EPOR, EREG, ERCC4, ERN1, MECOM, EYA3,
F2RL2, FABP7, FANCA, FANCD2, FANCF, FAT1, EFEMP1, FCGR3A, FCGR3B, FGFR3, FOXE3, FOXO1, FLI1, FLNA, FLT1, FLT4, FMR1, FOS, FOSB, FPR1, FRA16D, FTH1, NR5A1, G6PD, GABPA,
GABRA3, GABRP, GAPDH, GAS1, GAS6, GBP1, GDF10, GFPT1, GFRA1, GGCX, GHR, GJA1, GJB2, GCLM, GNRHR, GOT2, GPR42, GRK5, GPS1, GRPR, GSR, GTF2H4, GUCY2D, GZMB, HAS3,
HBG1, HBG2, HCLS1, HDAC1, HIC1, HLA-A, HLA-C, HNRNPK, HOXC6, HOXC8, HOXD13, AGFG1, PRMT1, HSF1, HSPA4, HSPG2, HTC2, HTR7, IDH1, IDH2, CFI, IFIT2, IGKV@, IL1RAP, IL2RA,
IL2RB, IL2RG, CXCR2, IL10, IL15RA, IL16, TNFRSF9, IL17A, IL18, ING2, CXCL10, IRAK1, ISG20, ITGA3, ITGA9, ITGAV, ITGAX, ITGB3, JAG2, JUN, JUNB, JUND, CD82, KLK1, KLRB1,
KNG1, KIF11, KIFC1, KRT14, L1CAM, LAMA4, STMN1, LASP1, LDHB, LDLR, LGALS1, LGALS3, LGALS8, LGALS9, LIFR, LOXL2, LPA, LRP1, LY75, MXD1, SMAD4, MAGEA2, MAOB, MAS1, MATN1,
MCAM, MFGE8, MGP, CXCL9, MAP3K11, FOXO4, NR3C2, MMP1, MMP2, MMP10, MMP11, MMP12, MMP13, ABCC1, MSH3, MSI1, MST1R, MT-CO2, MT-CYB, MTHFR, MTTP, NR4A2, MUC4, MYLK, HNRNPM,
NDUFS4, NEDD4, NFATC3, NFKB2, NGF, NGFR, NONO, NOS3, SLC11A2, NTF3, DDR2, NTSR1, NUP98, SLC67A1, P4HA1, PEBP1, SERPINB2, PAX5, PCNA, PCSK5, ENPP1, PECAM1, SERPINF1, PEX14, PFDN5,
PFN1, PGF, PIK3R1, PIN1, PITX2, PKD1, PKD2, PKD3, PLCB2, PLCD1, PLIN1, PLXNA1, PRRX1, SEPTIN4, POLE, POR, POU3F3, MED1, PPL, PRF1, SRGN, PKN2, MAPK7, MAPK13, MAP2K5,
PSMB5, PTK7, PTN, PTPN2, PTPN3, PTPN7, PTPRA, PTPRZ1, RAB1A, RAB5A, RAB27A, RAC2, RAD51B, RAD51D, RAF1, RARA, RARB, RARRES1, RASA1, RASGRF1, RASGRF2, KDM5A, RBM3, RECQL, RFC3,
RGS3, RIT1, RNASE3, RPA1, RPL39, RPLP1, RRM1, RXRA, S100A8, SAA1, SAA2, SAFB, ATXN1, SCN8A, SRL, CXCL5, SELE, SEMG1, MAP2K4, SET, SFPQ, SRSF2, SH3GL1, SIAH1, ST6GAL1,
ST8SIA1, SKI, SLC2A2, SLC2A3, SLC2A5, SLC5A1, SLC6A3, SLC25A1, SLN, SLPI, SMARCA1, SMARCD3, SMS, SNCA, SNCG, SOD2, SOD3, SOX5, SPARC, SPP1, SRD5A1, SSBP1, SST, SSTR4, ST14,
STAR, SULT1A1, SUV39H1, TACR1, TARBP2, TBCE, TBXA2R, TCF3, TRA, PRDX2, TF, TFF3, TGFB2, TGFBR3, THBS1, THBS2, THRB, THY1, TIMP2, NKX2-1, TKT, TLE1, TLN1, TLR1, TLR5,
TMOD1, TNFAIP3, TNFRSF1A, TNFRSF1B, TOP2A, CRISP2, NR2C2, CCT3, TRPC1, TRPC3, TRPC4, TTF1, TXNRD1, UBA1, UBE2B, UCHL3, UCN, UTRN, KDM6A, VCAM1, VDR, VHL, WARS1, NSD2, WNT3,
XBP1, XIST, XPC, XPO1, ZFX, PCGF2, VEZF1, LRP8, RAB7A, DEK, TFEB, MAFK, BRD3, SLC25A16, CSRP3, FXR1, MLRL, NCOA3, NRIP1, DVL1P1, AXIN1, BAP1, FZD4, FZD6, FZD8,
SPOP, ULK1, DYRK2, PPM1D, PIK3R3, API5, LGR5, BHLHE40, DENR, KHSRP, PDLIM4, RGS20, CDK13, AKR1C3, TNKS, TNFSF12, IL18R1, CCN6, CCN5, MCM3AP, MTMR3, BCL10, BTRC, NOL3, RNF8,
CLDN6, MTA1, LATS1, CNOT9, CCNE2, HGS, LPAR2, ARHGEF2, DEDD, AURKB, MTA2, PTTG1, MSC, DHRS3, PIWIL1, KLF4, PPIG, LONP1, KL, ADIPOQ, LIPG, RECQL5, CYP7B1, EIF2AK3, HAND2,
NAPSA, SLC4A7, BAG2, EI24, BCAR1, NR1D1, BABAM2, ABCG1, KLK4, ISG15, VGLL4, BLTP2, DCAF1, SETD1A, BMS1, KEAP1, SPATA2, ELMO1, FIG4, G3BP2, NCAPD2, MVP, MED12, CCS, ABCB6,
DNM1L, CERT1, RASGRP1, BCAP31, NAMPT, EBI3, RASA4, TNK2, PSMD14, GDF11, KCNMB2, SPRY1, ABCC4, STUB1, PAK4, B3GNT3, ABCA9, WARS2, SEMA3A, IRF9, RACK1, ST3GAL6, RAPGEF3, C1D, TAB1,
GPNMB, TACC3, KAT5, GLRX3, CXCL13, CCT4, TXNRD2, TXNIP, PDPN, RAD51AP1, IGF2BP3, IGF2BP2, CXCR6, USP39, SIX2, MAP3K2, HPSE, LILRB1, SPIN1, BTG3, COPS5, SDS, SLC27A4, TMSB15A, ESM1,
BTN3A2, CDC37, LZTS1, NISCH, WIF1, HPS5, TP53TG1, TUSC2, CBX3, ITGA11, MORC2, KLRK1, SEPHS2, DKK1, KIN, KDM2A, DAAM1, KDM4B, TNIK, SMG1, KDM4C, CDK19, TBC1D9, LPIN1, MESD,
RCOR1, JMJD6, SIN3B, SATB2, NEDD4L, SASH1, CRTC1, DICER1, COTL1, SIRT5, KCNH4, GPR161, TNFRSF13B, MAPK8IP2, PSD4, PADI4, CORO1C, DAPK2, TRIM29, CADM1, GABARAPL1, KIF4A, KLK5, BRMS1, PRKD2,
WWTR1, CHMP2B, GLCE, SETBP1, PTTG3P, FBXO5, MYCBP, GNL3, MYOF, GREM1, SIGLEC7, ANKRD1, MTBP, BBC3, PDE7B, DKK2, RND1, HPGDS, TOX3, MAT2B, IGKV1-5, IGKV2-29, ATAD2, BABAM1, LINC00339,
DROSHA, FHOD1, BRD7, CLEC2D, TFCP2L1, PSMC3IP, TRA2A, PADI1, IL19, PSAT1, TBX21, SOX8, IL22, F11R, GMNN, CPA4, SLC22A17, UBR5, PRRX2, DCDC2, GDE1, CHMP3, GINS2, UIMC1, CMPK1,
SPA17, KRT20, PIMREG, DLL4, OTUD4, FBLIM1, ZRANB1, ERCC6L, ESRP1, SIDT1, TIPIN, TUG1, CDCA4, SLC52A1, SLFN12, UBR7, LAPTM4B, DDX43, VAC14, ENAH, PARVA, CCAR1, UBAP2, PCDHGB7, PARD3,
LTB4R2, DIABLO, BCCIP, EIF5A2, ENY2, SMYD2, RGMA, FAM20C, KIF15, RAB25, GOPC, MCOLN1, GFOD3P, CEMIP, SCYL1, ARID1B, RPTOR, CRAMP1, DHX37, FANCM, SCUBE2, TRIB3, CXCL16, PRDM13, SENP2,
LGR6, ELOVL5, SLC22A23, HEATR6, PRDM14, TNMD, CENPK, TINAGL1, NCAPG, PDLIM2, ARHGEF28, INF2, SMURF2, TNS3, ILRUN, DEPTOR, ELOVL1, RSRC2, WNK2, BRD9, DLK2, AHNAK, ATG9A, FA2H, BRCC3,
BCL2L14, DHX40, NLRX1, VTCN1, CENPU, LIN28A, HAND2-AS1, VASH2, KDM8, NUDT18, RABEP2, GGNBP2, ATAD5, ASRGL1, RNF34, ALPK1, PPP1R2C, ADAM33, TNKS2, PDCD1LG2, COL18A1, LNPK, ANP32E, DIAPH3, RAB1B,
CHST9, BCL2L12, SESN2, CDCA7, STK40, IMMP2L, CCDC8, BRIP1, HORMAD1, LOXL4, RPAIN, SARNP, DOT1L, MAP3K21, ZNF469, SPZ1, CCDC54, MIR503HG, HAVCR2, UBASH3B, SNHG12, H2BC12, DCLK3, ABCC10, JPT2,
ANKRD30A, NEK9, TMEM88, CRB3, ARHGAP18, FOXP2, MUC16, EPSTI1, IL17F, NLRP3, CYGB, ANIB1, LRG1, MRGPRX3, MRGPRX4, SPPL3, NRAD1, AP1S3, KCNH8, SLCO6A1, JMY, GPR151, PIWIL4, PRICKLE1, PDIK1L,
RMDN2, KLB, FSIP1, TMPRSS6, OXER1, RASSF6, SYNPO2, RMST, CADM4, TMEM17, PRSS55, CT83, TRIML2, SKA1, GPRC6A, FERD3L, SPDYA, CTAG1A, MRGPRX1, ASPM, NEAT1, LINC00908, ZSCAN1, EPHA10, ZNF326,
LINC01096, TMSB15B, LIN9, TRIM59, MMAB, RAB7B, LINC00299, STING1, CASTOR3P, GSTK1, NDUFS7, NCR3LG1, TEX9, LRRC26, MIR100HG, LINC00511, MIRLET7B, MIRLET7D, MIRLET7I, MIR106A, MIR106B, MIR107, MIR122, MIR127, MIR130B,
MIR134, MIR136, MIR140, MIR141, MIR18A, MIR183, MIR184, MIR185, MIR190A, MIR199B, MIR19B1, MIR20A, MIR212, MIR217, MIR222, MIR224, MIR25, MIR26B, MIR296, MIR29B2, MIR302A, MIR17HG, TNFSF12-TNFSF13, VN1R17P, GPR166P,
MIR328, MIR374A, MIR361, MIR375, MIR377, MIR383, MIR384, MIR425, MIR448, MIR451A, MIR490, MIR493, MIR193B, MIR508, MIR483, NRON, CERNA2, UCA1, MIR539, MIR544A, MIR542, MIR532, MIR574, MIR589, MIR590,
MIR603, MIR620, MIR629, MIR645, MIR92B, MIR655, MIR661, SPANXB1, OC90, PLIN4, MIR770, MIR890, MIR374B, MIR301B, MIR708, MIR939, MAPT-AS1, FOXO6, MFT2, MIR1287, MIR1207, MIR1301, MIR1180, ZEB2-AS1, MIR761,
MIR3164, MIR3182, MIR4306, MIR3178, LINC01133, LINC01672, LUCAT1, CCAT1, LY75-CD302, RNF103-CHMP3, TMX2-CTNND1, KLRC4-KLRK1, MIR4708, MIR4753, MIR4756, MIR4516, HIF1A-AS2, MIR664B, MIR5702, MIR5195, MIR5590, HEIH, LINC-ROR, PTCSC3, FGF10-AS1,
FOXCUT, LINC00993, LNCNEF, MIR6809, MIR6838, OSTN-AS1, MTCO2P12, LINP1, BTG3-AS1, H3P42

Disease: Triple Negative Breast Neoplasms
UMLS: C3539878
